Organism: Homo sapiens
Source: Enrichr library Azimuth 2023
Set type: marker genes of a cell type
Resource: https://azimuth.hubmapconsortium.org/

Genes (9):
- ITK (IL2 inducible T cell kinase)
- RHOH (ras homolog family member H)
- CD96 (CD96 molecule)
- CAMK4 (calcium/calmodulin dependent protein kinase IV)
- BCL11B (BCL11 transcription factor B)
- THEMIS (thymocyte selection associated)
- SLFN12L (schlafen family member 12 like)
- CD247 (CD247 molecule)
- LINC01934 (long independently transcribed non-coding RNA 1934)

Gene set: Kidney-L2-T
